Organism: Canis lupus familiaris
Source: Gene Ontology annotations
Aspect: cellular component
Evidence codes: IEA electronic annotation

Genes annotated directly (1):
- LAMC1 (laminin subunit gamma 1): part of, IEA

GO term: laminin-411 trimer
A laminin complex composed of alpha4, beta1 and gamma1 polypeptide chains.
Identifier: GO:0043257
Synonyms: laminin-411 complex; laminin-8 complex
Parent terms: is a laminin trimer
